Organism: Mus musculus
Source: Gene Ontology annotations
Aspect: molecular function
Evidence codes: IDA direct assay; IEA electronic annotation; ISO sequence orthology

Genes annotated directly (2):
- Pou5f1: enables, ISO; IEA
- Ar (androgen receptor): enables, IDA PMID:11997177

Genes annotated directly: enables, IEA (4):
- Nfkbiz (nuclear factor of kappa light polypeptide gene enhancer in B cells inhibitor, zeta)
- Pou2af1
- Pou2af2
- Pou2af3 (POU class 2 homeobox associating factor 3)

GO term: POU domain binding
Binding to a POU domain of a protein. The POU domain is a bipartite DNA binding domain composed of two subunits separated by a non-conserved region of 15-55 amino acids; it is found in several eukaryotic transcription factors.
Identifier: GO:0070974
Parent terms: is a protein domain specific binding
